# CHEMBL409225

Organism: Homo sapiens
Source: DSigDB
Evidence: ChEMBL activity

Targets (2):
- OPRM1 (opioid receptor mu 1)
- OPRD1 (opioid receptor delta 1)
